# protein C deficiency

Organism: Drosophila melanogaster
Source: Alliance of Genome Resources disease annotations
Evidence codes: IEA electronic annotation

A thrombophilia that is characterized by recurrent venous thrombosis and that has material basis in heterozygous mutation in the PROC gene on chromosome 2q14.

Associated genes (1):
- Spn28Dc (Serpin 28Dc): marker via orthology, IEA based on Serpine1 (Rno)

Identifier: DOID:3756
Synonyms: Hereditary Thrombophilia Due To Protein C Deficiency; Protein C Deficiencies
Parent terms: is a autosomal dominant disease; is a thrombophilia; is a blood protein disease; is a Inherited Blood Coagulation Disease
